131848-97-0
Homo sapiens, DSigDB

Evidence: PubChem bioassay activity

Targets (3):
- PIM1 (Pim-1 proto-oncogene, serine/threonine kinase)
- PIM2 (Pim-2 proto-oncogene, serine/threonine kinase)
- SLK (STE20 like kinase)
